Set: hypoxic
Species: Homo sapiens
Database: Harmonizome dataset GeneRIF Biological Term Annotations
Set type: biological term
Association: gene-biological term associations from literature-supported statements describing functions of genes
Measurement: association by literature curation

Genes (329):
ABCG2, ACE, ADIPOQ, ADORA2B, ADRA1D, AFP, AGER, AGO2, AGT, AGTR1, AIMP1, AKT1, ALAS2, ANG, ANGPT1, ANGPT2, ANGPTL4, ANKH, APLN, ARG2, ARNT2, ATF3, ATF4, ATR, BCL2,
BCL2L1, BCL2L11, BDNF, BIRC5, BMF, BMPR2, BNIP3, BRCA1, BSG, C19orf33, CA12, CA9, CAPNS1, CASP9, CCN1, CCND1, CDKN1A, CDKN1C, CFTR, CHKA, CHMP4A, CITED2, COL1A1, CP, CRYAB,
CTBP1, CTCF, CTNNB1, CTSL, CX3CL1, CXADR, CXCL12, CXCL8, CXCR4, CYGB, CYP19A1, CYP2C9, DDIT4, DLL4, DPYSL3, DUSP9, DYNLT1, DYRK2, EDN1, EEF2, EGFR, EGLN1, EGLN2, EGLN3, EGR1,
EIF2A, EIF2AK3, EIF2S1, EIF4EBP1, ELAVL1, ELF2, EP300, EPAS1, EPO, EPOR, ERBB2, ERCC6, ERN1, ERO1A, ESR1, ESRRA, ETS1, F2RL1, F3, FABP1, FABP3, FABP4, FASN, FGF2, FGF8,
FLT1, FLT4, FOXO3, FXN, GAPDH, GATA1, GATA2, GBE1, GDF15, GFAP, GJA1, GLIS1, GREM1, GRN, GYS1, H19, H2AX, HBEGF, HDC, HIF1A, HIF1AN, HIF3A, HLA-DQB1, HMOX1, HMOX2,
HNF4A, HNRNPD, HSP90AA1, HSP90AA2P, HSPA1A, HSPA4, HSPB1, ID1, ID2, IDH1, IDH2, IFNG, IGF2BP1, IGF2BP2, IGFBP3, IL10, IL15, IL1B, IL6, ILK, INHBA, INSIG2, ITGAV, ITGB6, JAG2,
JAK2, JMY, KCNK2, KCNN4, KDM3A, KDM4B, KDR, KEAP1, KIT, KRT18, LAMP3, LEP, LOX, MAFB, MAGEA11, MAP2, MAP2K1, MAP2K4, MAP2K7, MAPK1, MAPK3, MB, MCL1, MDK, MIF,
MIR107, MIR143, MIR145, MIR17, MIR210, MIR449A, MIR675, MIR93, MITF, MKI67, MLYCD, MME, MMP14, MMP2, MMP9, MOCS2, MSTN, MT3, MTOR, MUC1, MUC17, MYC, MYCN, NACA, NDRG1,
NFE2L2, NFKB1, NFKBIA, NGB, NOP53, NOS2, NOS3, NOX4, NPM1, NR3C2, NR4A1, NRAS, NTN1, P4HA1, P4HA2, PADI2, PDCD5, PDGFB, PDGFRB, PEG10, PFKFB3, PFKFB4, PGK1, PIGF, PIK3CA,
PLAGL2, PLOD2, POMC, POR, POSTN, POU5F1, PPARA, PPARD, PRKCD, PRKCE, PRKDC, PRNP, PROC, PROM1, PSMA7, PSMD10, PTGES, PTGS2, PTPN11, PTX3, QSOX1, RACK1, RAF1, RAP1A, RECK,
RELA, RHOA, ROCK1, ROCK2, RUVBL1, RUVBL2, SCARA3, SCO2, SDC4, SERPINE1, SERPINF1, SHC1, SIAH2, SIRT1, SLC11A2, SLC22A5, SLC25A5, SLC2A1, SLC2A3, SLC3A2, SLC4A1, SLC7A1, SMARCA1, SMARCA4, SNAI2,
SOCS3, SOD2, SOD3, SOX2, SOX9, SP1, SPP1, SPRY4, SREBF1, SRPK1, STAT3, STAT5B, SULF1, TAGLN, TCF7L2, TEAD4, TERT, TF, TGFB1, TH, THBS1, TKTL1, TLL1, TLR3, TLR4,
TNF, TNFSF13B, TP53, TREM1, TRIP11, TRPC3, TRPM8, TRPV4, TUBB3, TWIST1, TWIST2, UBE2T, UCA1, UCHL1, UCP2, UGDH, UGP2, UNC5B, UQCR10, USF1, USF2, VEGFA, VEGFC, VHL, VLDLR,
VWF, WNT1, WNT10B, ZNF217
